Pathway: Wnt
Species: Mus musculus
Database: NetPath, Enrichment Map gene sets
Note: members projected from human orthologs

Genes (62):
- Wnt2 (WNT family member 2)
- Dkk1 (dickkopf WNT signaling pathway inhibitor 1)
- Lrp1 (low density lipoprotein receptor-related protein 1)
- Prkca (protein kinase C, alpha)
- Gpc3 (glypican 3)
- Bcl9 (B cell CLL/lymphoma 9)
- Sfrp2 (secreted frizzled-related protein 2)
- Lrp5 (low density lipoprotein receptor-related protein 5)
- Ppp2ca (protein phosphatase 2 (formerly 2A), catalytic subunit, alpha isoform)
- Chd7 (chromodomain helicase DNA binding protein 7)
- Akt1 (Akt serine/threonine kinase 1)
- Tcf4 (transcription factor 4)
- Rhoa (ras homolog family member A)
- Pin1 (peptidyl-prolyl cis/trans isomerase, NIMA-interacting 1)
- Ppp1ca (protein phosphatase 1 catalytic subunit alpha)
- Mesd (mesoderm development LRP chaperone)
- Map3k7 (mitogen-activated protein kinase kinase kinase 7)
- Prkcg (protein kinase C, gamma)
- Setdb1 (SET domain, bifurcated 1)
- Rac1 (Rac family small GTPase 1)
- Dixdc1 (DIX domain containing 1)
- Jun (Jun proto-oncogene, AP-1 transcription factor subunit)
- Nfatc2 (nuclear factor of activated T cells, cytoplasmic, calcineurin dependent 2)
- Pip5k1b (phosphatidylinositol-4-phosphate 5-kinase, type 1 beta)
- Cdk6 (cyclin dependent kinase 6)
- Arrb2 (arrestin, beta 2)
- Prkcd (protein kinase C, delta)
- Axin1 (axin 1)
- Prkcb (protein kinase C, beta)
- Fzd1 (frizzled class receptor 1)
- Pax2 (paired box 2)
- Nlk (nemo like kinase)
- Lef1 (lymphoid enhancer binding factor 1)
- Prkaca (protein kinase, cAMP dependent, catalytic, alpha)
- Mark2 (MAP/microtubule affinity regulating kinase 2)
- Fzd6 (frizzled class receptor 6)
- Daam1 (dishevelled associated activator of morphogenesis 1)
- Fzd9 (frizzled class receptor 9)
- Dvl3 (dishevelled segment polarity protein 3)
- Fzd7 (frizzled class receptor 7)
- Jup (junction plakoglobin)
- Sox1 (SRY (sex determining region Y)-box 1)
- Fzd5 (frizzled class receptor 5)
- Arhgef4 (Rho guanine nucleotide exchange factor 4)
- Ccnd1 (cyclin D1)
- Yes1 (YES proto-oncogene 1, Src family tyrosine kinase)
- Frzb (frizzled-related protein)
- Wnt3 (WNT family member 3)
- Csnk1a1 (casein kinase 1, alpha 1)
- Ror1 (receptor tyrosine kinase-like orphan receptor 1)
- Sfrp1 (secreted frizzled-related protein 1)
- Mapk8 (mitogen-activated protein kinase 8)
- Cdh1 (cadherin 1)
- Smad1 (SMAD family member 1)
- Fzd4 (frizzled class receptor 4)
- Kremen1 (kringle containing transmembrane protein 1)
- Tcf7l2 (transcription factor 7 like 2, T cell specific, HMG box)
- Wnt1 (WNT family member 1)
- Ctbp1 (C-terminal binding protein 1)
- Ywhab (tyrosine 3-monooxygenase/tryptophan 5-monooxygenase activation protein, beta polypeptide)
- Wnt5a (WNT family member 5A)
- Pi4k2a (phosphatidylinositol 4-kinase type 2 alpha)
